Organism: Drosophila melanogaster
Source: Alliance of Genome Resources disease annotations
Evidence codes: IEA electronic annotation

Associated genes (18):
- Sos (Son of sevenless): implicated via orthology, IEA based on SOS1 (Hsa)
- Cbl (Cbl proto-oncogene): implicated via orthology, IEA based on cbl (Dre)
- atk (artichoke): marker via orthology, IEA based on IGFALS (Hsa)
- conv (convoluted): marker via orthology, IEA based on IGFALS (Hsa)
- enok (enoki mushroom): implicated via orthology, IEA based on Kat6b (Mmu)
- Lztr1 (Leucine zipper like transcription regulator 1): implicated via orthology, IEA based on LZTR1 (Hsa), lztr1 (Dre)
- Raf (Raf oncogene): implicated via orthology, IEA based on BRAF (Hsa), RAF1 (Hsa)
- CG42346 (uncharacterized protein): marker via orthology, IEA based on IGFALS (Hsa)
- csw (corkscrew): implicated, CEA (csw<5>) PMID:38471782; CEA (P{UAS-csw.RNAi.U}unspecified) PMID:38471782 | implicated via orthology, IEA based on PTPN11 (Hsa)
- Dark (Death-associated APAF1-related killer): implicated via orthology, IEA based on Apaf1 (Mmu)
- Spred (Sprouty-related protein with EVH-1 domain): implicated via orthology, IEA based on SPRED2 (Hsa)
- Ras85D (Ras oncogene at 85D): implicated via orthology, IEA based on KRAS (Hsa)
- Spn28Dc (Serpin 28Dc): marker via orthology, IEA based on SERPINE1 (Hsa)
- CG18095 (uncharacterized protein): marker via orthology, IEA based on IGFALS (Hsa)
- Ric (Ras-related protein interacting with calmodulin): implicated via orthology, IEA based on RIT1 (Hsa)
- cDIP (Common Dpr-interacting protein): marker via orthology, IEA based on IGFALS (Hsa)
- CG13744 (uncharacterized protein): marker via orthology, IEA based on PLG (Hsa)
- RasGAP1 (Ras GTPase activating protein 1): implicated via orthology, IEA based on RASA2 (Hsa)

Further genes annotated to more specific terms (5):
flw, rl, Nf1, Sur-8, Ras64B

Disease: Noonan syndrome
A RASopathy that is characterized by mildly unusual facial features, short stature, heart defects, bleeding problems, skeletal malformations, and many other signs and symptoms.
Identifier: DOID:3490
Synonyms: familial Turner syndrome; female pseudo Turner syndrome; male Turner's syndrome; Male Turner Syndrome; Noonan's syndrome; Noonan Ehmke Syndrome
Parent terms: is a monogenic disease; is a RASopathy; is a congenital heart disease; is a connective tissue disease; is a Craniofacial Abnormalities
Child terms with annotated genes: Noonan syndrome 1 (1); Noonan syndrome 2 (1); Noonan syndrome 3 (1); Noonan syndrome 4 (1); Noonan syndrome 5 (1); Noonan syndrome 6 (1); Noonan syndrome 7 (1); Noonan syndrome 8 (1); Noonan syndrome 9 (1); Noonan syndrome 10 (1); neurofibromatosis-Noonan syndrome (1); Noonan syndrome 13 (1); Noonan syndrome 12 (1); Noonan Like Syndrome (2)
